# abnormal b cell physiology

Organism: Mus musculus (genes given as human orthologs)
Source: Harmonizome dataset MPO Gene-Phenotype Associations
Set type: phenotype
Association: gene-phenotype associations from phenotyping studies of knockout mice
Measurement: association by various assays depending on phenotype

any functional anomaly of lymphocytes that expresses membrane-bound antibody, and differentiate into antibody-secreting plasma cells and memory cells upon interaction with antigen; B cells are the primary lymphocyte responsible for humoral immunity, and are most effective against extracellular pathogens (Mammalian Phenotype Ontology, MP_0002459)

Genes (491):
ABL1 ADCY9 AICDA AKAP13 AMPD3 APLF APOBEC3B APOE ARHGDIB ARHGEF1 ARHGEF6 ARID3A ASH1L ATF3 ATM ATP11C AVPR1A B2M B3GNT5 BACH2 BAD BANK1 BATF BBS4 BBX
BCL10 BCL2 BCL2L11 BCL3 BCL6 BHLHE40 BIRC3 BLM BLNK BMAL1 BMF BST1 BTK BTLA BUB1B C1QBP C1QTNF3 C3AR1 CABIN1 CACNB4 CARD11 CASP2 CCDC171 CCL13 CCND3
CCR1 CCR10 CCR2 CCR4 CCR5 CCR6 CCR7 CD180 CD19 CD1D CD22 CD274 CD28 CD300C CD36 CD37 CD3E CD4 CD40 CD40LG CD69 CD72 CD74 CD79A CD79B
CD80 CD81 CD83 CD84 CD86 CDH17 CDKN1A CEBPB CH25H CHD7 CHI3L1 CHRNA4 CHRNA7 CHRNB2 CHUK CIITA CLEC4D CLEC4E CLK1 COMMD3-BMI1 CR2 CRLF2 CSF2 CTSE CTSS
CXCL10 CXCL12 CXCL13 CXCL9 CXCR2 CXCR4 CYLD CYP7B1 DAPP1 DBNL DCLRE1C DEF6 DHRS4 DKK3 DLK1 DLL1 DOCK2 DOCK8 DOK1 DSG3 DSG4 DTX1 DUSP4 EBF1 ECM1
EFS ELF1 ELF4 ERCC1 ESR1 ETS1 EXO1 F2RL1 FAIM FAS FASLG FCAMR FCER1G FCER2 FCGR1A FCGR2B FCGRT FCMR FCRLA FCRLB FKBP11 FLG FLI1 FLT3LG FNIP1
FOXN1 FOXP1 FOXP3 FPR2 FUS FYN GABPB2 GADD45A GALNT1 GAP43 GAPT GCNT3 GIMAP1-GIMAP5 GNAI2 GON4L GPR132 GPR183 GRK6 H2AX HAVCR1 HAX1 HCLS1 HDAC6 HEXB HLA-DMA
HLA-DOA HLA-DQA1 HLA-DQB1 HMGN5 HOXC4 HR HRH1 HRH4 HSD17B11 ICOS ICOSLG ID3 IFITM1 IFNAR1 IFNAR2 IFNG IFNGR1 IFNGR2 IFT38 IGHD IGHG1 IGHM IGKC IGLL1 IKZF1
IKZF3 IL10 IL10RA IL12RB2 IL13 IL13RA1 IL13RA2 IL15 IL17A IL17F IL17RB IL1R1 IL2 IL21 IL21R IL23A IL25 IL2RA IL2RB IL2RG IL31RA IL33 IL33R IL4 IL4R
IL5 IL5RA IL6 IL6ST INCA1 INPP5D IRAK4 IRF1 IRF2 IRF4 IRF8 ITFG2 ITGA4 ITGB2 ITGB3 ITK ITPKB JAK1 JAK3 JCHAIN KDM8 LAIR1 LAMA2 LAT LAX1
LBR LCK LCP2 LGALS3 LIG4 LILRB3 LILRB4 LPAR2 LTA LTB LTB4R LTBR LY86 LY96 LYN MADCAM1 MALT1 MAN2A1 MAP3K14 MAP3K8 MAP4K3 MAP4K5 MARCHF1 MARK2 MAVS
MDC1 MIR150 MIR155 MMP9 MR1 MRE11 MS4A1 MSH2 MTA3 MTOR MTSS1 MXD1 MYBL1 MYC MYD88 MYO1G MYO6 MYSM1 NCOA3 NEDD4 NEDD9 NFAT5 NFATC1 NFATC2 NFE2L2
NFIL3 NFKB1 NFKB2 NFKBIA NFKBID NFKBIE NFKBIZ NHEJ1 NIPAL3 NLRP10 NLRP6 NOD2 NOS2 NPY1R NUP98 ORAI1 OTUD7B PARP14 PAWR PAX5 PDCD1 PDCD1LG2 PELI1 PFDN1 PGAP3
PIGR PIK3AP1 PIK3C2A PIK3CD PIK3CG PIK3R1 PITX3 PKN1 PLA2G10 PLCG2 PLCL2 PMS2 PNP POLB POLH POLM POLQ POMT1 POU2AF1 POU2F2 PPARG PPIA PPM1D PRAP1 PRKAB1
PRKCB PRKCD PRKD2 PRKDC PRMT8 PRPSAP2 PSTPIP2 PTGDR2 PTGS2 PTPN22 PTPN6 PTPRC PTPRCAP PTTG1 PVR PYCARD RABGEF1 RAG1 RAG2 RASGRP1 RASGRP3 RASSF5 RC3H1 RCAN1 REG3G
REL RELA RELB RETNLB RFTN1 RFX5 RGS1 RGS13 RHBDF2 RHOG RIF1 RIOX2 RIPK2 RNF128 RNF168 RNF8 RO60 RORA RRAS2 RSAD2 RUNX3 RUVBL2 S1PR1 S1PR2 S1PR3
SAC3D1 SAMSN1 SASH3 SCARF1 SDC1 SELP SEMA4B SEMA4D SFN SH2B2 SH2D1A SH2D3C SH3BP2 SHARPIN SIAE SIGLEC1 SIGLEC10 SIRT1 SKAP2 SLPI SMAD3 SMAD7 SNX5 SPHK2 SPI1
SPIB SPNS2 SPPL2A SPTA1 STAT1 STAT2 STAT6 STK4 SWAP70 SYK SYTL1 TANK TBC1D10C TBK1 TBX21 TCIRG1 TERC TICAM1 TIMD4 TIPE2 TIRAP TLR1 TLR2 TLR3 TLR4
TLR7 TLR8 TLR9 TMEM79 TNF TNFRSF11B TNFRSF13B TNFRSF13C TNFRSF1A TNFRSF21 TNFRSF9 TNFSF10 TNFSF13 TNFSF13B TNFSF15 TNIP1 TP53BP1 TRADD TRAF3IP2 TRAF5 TRAF6 TREX1 TRIP10 TSLP TYK2
TYROBP UBE2N UNC93B1 UNG UXS1 VAV1 VAV2 VIPR2 WAS WIPF1 XRCC5 XRCC6 ZAP70 ZC3H12A ZEB1 ZNF318

Link: http://www.informatics.jax.org/searches/Phat.cgi?id=MP:0002459
